Organism: Homo sapiens
Source: ChEA3 tissue library, colon
Content: genes co-expressed with the factor in samples of this tissue

Co-expressed genes (300):
TPM2 TGFB1I1 MYL9 MRGPRF COL6A1 LIMS2 RBPMS2 SHISAL1 ACTA2 BCL2L2 SRF TAGLN HSPA2 COL6A2 FOXF2 SSC5D EMILIN1 ACTG2 DMPK HSPB8 MASP1 ADAM33 ADCY5 CSRP1 SPEG
CHRM2 PRIMA1 RBPMS NPTX1 DSTN WNT5B BMERB1 MXRA8 ZNF219 KCNH2 AOC3 POPDC2 ATP1A2 EFEMP2 CNN1 CACNA1H PDLIM7 IRAG1 PALLD GFRA1 ZCCHC24 DVL3 COPZ2 SMTN SSBP3
CASQ2 ILK MYOCD GNAO1 TRBV26OR9-2 BOC FNDC1 KANK2 TACR2 PAMR1 PDZRN3 TP53I11 FIBIN OLFML2A FOXF1 CPXM2 TCF21 PLPP7 PGM5 NFATC4 MYH11 COL5A1 WFDC1 CAMK2G SYPL2
COL16A1 CDC42EP4 PARVA TNS1 SCMH1 TCEAL2 PCDH18 SLC26A10P CBX7 FLNC ZNF358 THRA NEXN DENND2B SYDE1 PRELP ITGA7 GLT8D2 FSTL1 LRIG1 FAM20C FXYD6 FHL1 MAB21L2 SLC8A2
VAT1L IL17RC GSN JAM3 MARVELD1 HAND2 PLAT PCSK6 BMP1 GAS6 PLXNB3 DAB2IP P3H2 TMEM35A LMOD1 CLIP3 WLS TBX2 ITGA8 MOB2 MYLK MSRB3 SNX33 ABL1 FZD8
MTSS2 MORN5 NKX2-3 PPP1R12B FYCO1 ZNF853 COL1A2 ZBTB47 LYPD1 DPYSL3 IGFBP7 KCNMA1 CD248 PHLDA3 CSDC2 CPED1 COL6A3 CAP2 TSPYL5 DUSP3 RUSC2 DES SORBS1 CACNA1C NGB
RHBDF1 FERMT2 JPH2 RTL3 BMP2 FGFR1 INPP5A HIGD1AP11 ITGA1 RTL8C PDZRN4 F3 PDLIM4 LCE2A SLC25A23 RIPOR3 KLHL38 FBXW4 SH3PXD2A TPM1 MRC2 CLMP DTX3 ADAMTS19 BDKRB1
FBXO32 NSG1 PLXNB1 HMCN2 LAPTM4A SEMA4C SVIL ADAMTS5 MYO1C TMTC1 CCDC9B NDN COL12A1 KCNMB1 ZFAND3 HSPB6 DNAJB5 COL1A1 CYS1 MTFR1L ANTXR2 SOD3 CSPG4 DENND2A ITGB5
MAPK4 LTBP4 ATP2B4 SMYD1 IGFBP5 DIXDC1 NAXD MAP3K6 NXPH3 CD151 ARHGEF17 SYNGR1 INPPL1 STMN1P2 LGALS1 LCE2C IP6K3 PODN TMEM119 GGT7 COL5A2 EBF4 EHBP1L1 LHFPL6 ISLR
MXRA7 TSPAN2 ROR2 LCE2B SRC FLNA TNS2 ECM1 PKD1 CRTAP NPTN RNF150 MTCL1 ARHGEF25 SNX21 NFIX THBS4 PIRT SELENOW ANTXR1 ARSI TOM1L2 CDIPT GLIS2 HSPB7
RBFOX3 HSPB2 KCTD10 TEF OLFML1 KRTAP17-1 PCDHB15 PDGFRA SMPX ADGRA2 COLEC10 NETO1 ATN1 PRRX2 PHLDB1 AC004129.7 PLN AMIGO2 PRNP DAPK3 VPS37C NRBP2 FOXL1 RP11-259G18.2 LRRC15
PLPP4 FLOT1 CTIF SCUBE1 SDF4 TMEM240 RUSF1 OSBPL5 FHIP2B TLE2 PRDM6 MICU3 SLC24A3 NFASC GALNT17 FSTL3 KLHDC8B ANGPTL2 PPP1R12C SORBS3 RNF112 ADAMTS1 HLF MEIS1 GPR17

Transcription factor: TEAD3 (TEA domain transcription factor 3)
